microRNA set: DDX25
Species: Homo sapiens
Database: miEAA, miRTarBase mature

microRNAs (1):
- hsa-miR-26b-5p
